Organism: Caenorhabditis elegans
Source: WormEnrichr library GO Biological Process AutoRIF Predicted zscore
Set type: genes predicted for the term from their co-expression with genes already linked to it

Genes (200):
aap-1 act-2 ani-1 ani-2 ari-1.4 asps-1 athp-2 bath-2 bath-30 brc-1 brf-1 C08F8.3 C08H9.16 C13G5.2 C16C8.12 C49F5.6 C50B6.3 C50E3.5 C50F2.2 ccep-97 cdc-25.1 cdt-2 cec-10 ced-2 ced-9
cep-1 chk-1 citk-2 clsp-1 cpb-3 ctf-4 ctnb-1 cyk-4 D1044.6 D2030.8 daf-18 deps-1 dna-2 dnsn-1 dog-1 dom-3 drsh-1 dsb-2 dscc-1 duo-3 efl-1 egc-2 eri-1 exo-1 F07H5.10
F23D12.2 F26A1.1 F26G1.1 F35G12.5 F46B6.5 F48A11.4 F52B5.2 F55A11.4 F55H2.7 F56D2.2 F57C9.4 fbxa-206 fcd-2 fem-3 fsn-1 gei-14 gei-6 gld-3 glh-3 gln-6 glp-1 gon-4 H04D03.2 har-2 hcp-4
hcp-6 him-1 hira-1 hop-1 hpo-40 hrpk-2 hsr-9 icp-1 ifet-1 ints-7 inx-14 inx-22 isw-1 jhdm-1 K09E3.7 klp-19 knl-2 lex-1 lin-54 lotr-1 mbtr-1 mcm-10 meg-2 memi-1 memi-2
mes-4 mex-5 mig-5 mip-1 mip-2 mre-11 mrg-1 msh-5 msh-6 mut-7 nasp-2 nefr-1 nfx-1 nmy-2 nop-1 npp-10 nse-1 nse-4 nyn-2 oops-1 orc-1 orc-4 pig-1 plk-1 pola-1
pold-1 polq-1 psf-3 R06C7.2 R119.1 rad-51 rad-54.L rae-1 rbbp-5 rcor-1 rfc-1 rfc-3 rga-3 rmh-1 rpap-2 rpb-3 rsa-2 rtel-1 sas-5 sas-6 scc-1 secs-1 set-14 set-21 set-24
set-5 sgo-1 sin-3 smc-4 smc-5 smc-6 smgl-2 sna-2 snpc-1.2 snpc-4 spd-2 ssup-72 suds-3 sumv-1 sun-1 supr-1 swah-1 swsn-7 syp-5 T13F2.6 T24D1.2 tbp-1 tcab-1 tdpt-1 thoc-2
tim-1 trul-1 ulp-1 unc-59 usp-46 usp-48 vrk-1 W03C9.2 W05F2.6 W06B4.1 wago-1 wapl-1 wdr-5.3 wee-1.3 xpf-1 Y119C1A.1 Y37E11AL.3 Y43E12A.3 Y50D4A.1 Y50D4C.6 zen-4 zif-1 ZK809.5 ztf-1 ztf-8

Gene list: DNA repair (GO:0006281)
